Organism: Homo sapiens
Source: Enrichr library Elsevier Pathway Collection
Set type: genes taking part in a curated pathway
Resource: http://www.transgene.ru/disease-pathways/

Genes (13):
- PREX2 (phosphatidylinositol-3,4,5-trisphosphate dependent Rac exchange factor 2)
- CDK4 (cyclin dependent kinase 4)
- KIT (KIT proto-oncogene, receptor tyrosine kinase)
- CDKN2B (cyclin dependent kinase inhibitor 2B)
- BRAF (B-Raf proto-oncogene, serine/threonine kinase)
- GNA11 (G protein subunit alpha 11)
- CDKN2A (cyclin dependent kinase inhibitor 2A)
- TP53 (tumor protein p53)
- AKT3 (AKT serine/threonine kinase 3)
- PTEN (phosphatase and tensin homolog)
- NRAS (NRAS proto-oncogene, GTPase)
- CTNNB1 (catenin beta 1)
- MITF (melanocyte inducing transcription factor)

Set: Genes with Mutations Associated with Melanoma
